aifm1
Homo sapiens, Harmonizome dataset GeneRIF Biological Term Annotations

apoptosis-inducing factor, mitochondrion-associated, 1. This gene encodes a flavoprotein essential for nuclear disassembly in apoptotic cells, and it is found in the mitochondrial intermembrane space in healthy cells. Induction of apoptosis results in the translocation of this protein to the nucleus where it affects chromosome condensation and fragmentation. In addition, this gene product induces mitochondria to release the apoptogenic proteins cytochrome c and caspase-9. Mutations in this gene cause combined oxidative phosphorylation deficiency 6, which results in a severe mitochondrial encephalomyopathy. Alternative splicing results in multiple transcript variants. A related pseudogene has been identified on chromosome 10. [provided by RefSeq, May 2010] (NCBI Entrez Gene Database, 9131)

Set type: biological term
Association: gene-biological term associations from literature-supported statements describing functions of genes
Measurement: association by literature curation

Genes (3):
HTT, MIR181A2, AIFM1
